# myocardial infarction

Organism: Rattus norvegicus
Source: Alliance of Genome Resources disease annotations
Evidence codes: IDA direct assay; IEA electronic annotation; IEP expression pattern; IMP mutant phenotype

A coronary artery disease characterized by myocardial cell death (myocardial necrosis) due to prolonged ischaemia.

Associated genes (358):
- Itgb3: implicated via orthology, IEA based on ITGB3 (Hsa) | marker, IEP PMID:12600920
- Alox5ap: implicated via orthology, IEA based on ALOX5AP (Hsa)
- Npr1: implicated via orthology, IEA based on NPR1 (Hsa)
- Hmox1: implicated, IDA PMID:20925964 | marker, IEP PMID:12392996
- Avpr1a (arginine vasopressin receptor 1A): implicated, IMP PMID:16423716
- Nlrp3: marker, IEP PMID:33389498
- Nos3 (nitric oxide synthase 3): marker, IEP PMID:28980197 | implicated via orthology, IEA based on NOS3 (Hsa) | implicated, IDA PMID:22012955
- Agt: implicated, IDA PMID:21167013 | implicated via orthology, IEA based on AGT (Hsa)
- Mgp: implicated via orthology, IEA based on MGP (Hsa)
- Ace (angiotensin I converting enzyme): implicated, IMP PMID:21975128 | implicated via orthology, IEA based on ACE (Hsa) | marker, IEP PMID:15671045; IEP PMID:23959549
- Il1b (interleukin 1 beta): implicated, IDA PMID:23143013 | marker, IEP PMID:33389498; IEP PMID:23237935
- F12: implicated via orthology, IEA based on F12 (Hsa)
- Il18bp: implicated via orthology, IEA based on IL18BP (Hsa)
- Epor: marker, IEP PMID:21415704
- Psma6: implicated via orthology, IEA based on PSMA6 (Hsa)
- Plat: implicated via orthology, IEA based on PLAT (Hsa)
- Il10: implicated via orthology, IEA based on IL10 (Hsa)
- Sparc: marker, IEP PMID:12826287
- Map3k7: marker, IEP PMID:16183734; IEP PMID:27121011
- Ednrb: implicated, IDA PMID:12524016
- Cyp1b1: implicated, IMP PMID:33389498
- Mlxipl: implicated via orthology, IEA based on MLXIPL (Hsa)
- Plcb3: marker, IEP PMID:9521338
- Wrn: implicated via orthology, IEA based on WRN (Hsa)
- Flt1: marker, IEP PMID:16714360
- Crp: marker, IEP PMID:21046814 | marker via orthology, IEA based on CRP (Hsa)
- Abcb1a: implicated via orthology, IEA based on ABCB1 (Hsa)
- Lrp1: implicated via orthology, IEA based on LRP1 (Hsa)
- Bdkrb1: marker, IEP PMID:12489796
- Nrg1: implicated via orthology, IEA based on NRG1 (Hsa) | marker, IEP PMID:26892146
- S100b: marker, IEP PMID:19910580
- Proc: marker via orthology, IEA based on PROC (Hsa)
- Gja1: implicated, IMP PMID:22841862 | marker, IEP PMID:29428663; IEP PMID:22969867
- Fos: marker, IEP PMID:27601012
- Nppb: marker, IEP PMID:17256064 | implicated, IMP PMID:19858735 | implicated via orthology, IEA based on NPPB (Hsa)
- F5: implicated via orthology, IEA based on F5 (Hsa)
- Atp5mc2l1: marker via orthology, IEA based on ATP5MC2 (Hsa)
- Ccr3: implicated, IDA PMID:18954648
- Smad4: marker, IEP PMID:11087260
- Kcnk2: marker, IEP PMID:21683547
- Sirt1: marker, IEP PMID:20089851
- Ryr1: implicated, IDA PMID:12824280
- Ubd: implicated, IMP PMID:29438664; IMP (Ubd<em1>) PMID:29438664 | marker, IEP PMID:29438664
- Atp5mc2l2: marker via orthology, IEA based on ATP5MC2 (Hsa)
- Ccl2: implicated, IDA PMID:18753699 | implicated via orthology, IEA based on CCL2 (Hsa) | marker, IEP PMID:18459941
- Kdm6a: marker, IEP PMID:30887465
- Cyp2j3: implicated via orthology, IEA based on CYP2J2 (Hsa)
- F2: implicated via orthology, IEA based on F2 (Hsa)
- Trpv1: implicated, IMP PMID:27671317; IMP (Trpv1<em1Sage>) PMID:27671317
- Dcn: marker, IEP PMID:16311904
- Mdh2: implicated, IDA PMID:9753871
- Cdkn1b: implicated, IMP PMID:22492676
- Mesp1: implicated via orthology, IEA based on MESP1 (Hsa)
- Sdc4: marker via orthology, IEA based on SDC4 (Hsa)
- Apoc3: implicated via orthology, IEA based on APOC3 (Hsa)
- C1qtnf6: marker, IEP PMID:25962701
- Itga3: marker, IEP PMID:19041328
- C8b: marker, IEP PMID:7515561
- Mir145: implicated, IMP PMID:32890431
- Atp5mc2: marker via orthology, IEA based on ATP5MC2 (Hsa)
- Nr1h3: implicated via orthology, IEA based on NR1H3 (Hsa)
- Cat: marker, IEP PMID:14575298
- Mx2: marker via orthology, IEA based on MX1 (Hsa)
- Csf3: implicated via orthology, IEA based on CSF3 (Hsa)
- Pln: implicated, IDA PMID:23781262 | marker, IEP PMID:26067684
- Icam1: marker, IEP PMID:23139358
- Sdc1: marker, IEP PMID:9237025
- Gata4: implicated, IMP PMID:23948075
- Gclm: implicated via orthology, IEA based on GCLM (Hsa)
- Mmp9: marker via orthology, IEA based on MMP9 (Hsa) | implicated via orthology, IEA based on MMP9 (Hsa) | marker, IEP PMID:8531210 | implicated, IDA PMID:16845718
- Tlr4: implicated via orthology, IEA based on TLR4 (Hsa)
- Fgg: marker, IEP PMID:31734577
- Txn1: marker via orthology, IEA based on TXN (Hsa)
- Ace2: implicated, IDA PMID:23959549 | marker, IEP PMID:15671045
- Hadh: marker, IEP PMID:11481570
- Uts2: marker, IEP PMID:15549273
- Kcnj2: implicated, IDA PMID:23647964
- Adrb1 (adrenoceptor beta 1): implicated, IMP PMID:17143192
- Brinp3: implicated via orthology, IEA based on BRINP3 (Hsa)
- Sod1: implicated via orthology, IEA based on SOD1 (Hsa)
- Tgfbr1: marker, IEP PMID:10198196
- Il18: marker, IEP PMID:33389498
- Ghrh: implicated, IDA PMID:24373935
- Smad2 (SMAD family member 2): marker, IEP PMID:11087260
- Ephb1: marker, IEP PMID:28622474
- F3: marker, IEP PMID:21229253
- Atp5f1d: marker, IEP PMID:23809007; IEP PMID:29300489
- Ccna2: marker, IEP PMID:23634243
- Csnk2b: marker, IEP PMID:15090263
- Fn1: marker, IEP PMID:19695229
- Plaur: marker via orthology, IEA based on PLAUR (Hsa) | marker, IEP PMID:20952728
- Vegfa: implicated, IDA PMID:25936512 | marker, IEP PMID:11399901 | marker via orthology, IEA based on VEGFA (Hsa)
- Apoe: implicated via orthology, IEA based on APOE (Hsa)
- Sod3: implicated via orthology, IEA based on SOD3 (Hsa)
- Hif1a: implicated via orthology, IEA based on HIF1A (Hsa) | marker, IEP PMID:28622474; IEP PMID:18484163; IEP PMID:15247145
- Lpl: implicated via orthology, IEA based on LPL (Hsa)
- Fabp3: marker via orthology, IEA based on FABP3 (Hsa)
- H19: implicated, IMP PMID:33389498
- G6pd: marker, IEP PMID:20462747
- Casp3: marker, IEP PMID:27904666; IEP PMID:28622474
- Apoh: implicated, IDA PMID:12826288 | implicated via orthology, IEA based on APOH (Hsa)
- Ybx1: marker, IEP PMID:16002047
- Chi3l1: marker via orthology, IEA based on CHI3L1 (Hsa)
- Apoa1: marker, IEP PMID:31734577 | implicated via orthology, IEA based on APOA1 (Hsa)
- Cd14 (CD14 molecule): implicated via orthology, IEA based on CD14 (Hsa)
- Adra2b: implicated via orthology, IEA based on ADRA2B (Hsa)
- Gch1: implicated, IDA PMID:32782412 | marker, IEP PMID:26192027
- Camk2d: marker, IEP PMID:26067684
- Cyp11b2: implicated, IMP PMID:18689429
- Apoa4 (apolipoprotein A4): implicated via orthology, IEA based on APOA4 (Hsa)
- Miat: implicated via orthology, IEA based on MIAT (Hsa)
- Zeb2: marker, IEP PMID:24155330
- Oprk1: implicated, IMP PMID:15076225
- Aldh2: implicated via orthology, IEA based on ALDH2 (Hsa)
- C3: marker, IEP PMID:16996480; IEP PMID:31734577
- Cyp2j16: implicated via orthology, IEA based on CYP2J2 (Hsa)
- Ncam1: marker, IEP PMID:23462508
- Tfpi: implicated via orthology, IEA based on TFPI (Hsa) | marker, IEP PMID:21229253
- Retn: marker via orthology, IEA based on RETN (Hsa)
- Xrcc3: implicated via orthology, IEA based on XRCC3 (Hsa)
- Col3a1: marker, IEP PMID:25636075
- Bcl2l1: implicated, IMP PMID:17467744
- Mfn2: marker, IEP PMID:20886221
- Cacybp: marker, IEP PMID:16440310
- Sirt3: marker, IEP PMID:24471974
- Ednra: implicated, IDA PMID:12524016
- Klk1c3: implicated via orthology, IEA based on KLK1 (Hsa)
- F7: implicated via orthology, IEA based on F7 (Hsa)
- C8a: marker, IEP PMID:7515561
- Mir423: implicated via orthology, IEA based on MIR423 (Hsa)
- Shh: implicated, IMP PMID:20052412
- Gja5: marker, IEP PMID:29428663
- Cyp2r1: implicated via orthology, IEA based on CYP2R1 (Hsa)
- Abcb1b: implicated via orthology, IEA based on ABCB1 (Hsa)
- Kcnn4: implicated via orthology, IEA based on KCNN4 (Hsa)
- Angpt1: marker, IEP PMID:15364619
- Bnip3: marker, IEP PMID:24427319
- Ngf: implicated via orthology, IEA based on NGF (Hsa)
- Nppa: implicated via orthology, IEA based on NPPA (Hsa) | marker, IEP PMID:16087130
- Egln3: marker, IEP PMID:16765982
- Csf2: implicated, IMP PMID:21326109
- Pebp1: marker, IEP PMID:17089028
- Kif6: implicated via orthology, IEA based on KIF6 (Hsa)
- Tnfsf11: marker via orthology, IEA based on TNFSF11 (Hsa)
- Mir499a: implicated via orthology, IEA based on MIR499A (Hsa)
- Agtr1a: implicated via orthology, IEA based on AGTR1 (Hsa) | marker, IEP PMID:9652322
- Mmp13: implicated, IDA PMID:15782494
- Ctsb: marker, IEP PMID:19958779
- Myh7: marker, IEP PMID:15090263
- Vdac2: implicated, IDA PMID:20601275
- Gsn: marker via orthology, IEA based on GSN (Hsa) | marker, IEP PMID:28622474
- Ciita (class II, major histocompatibility complex, transactivator): implicated via orthology, IEA based on CIITA (Hsa)
- Tgfbr2: marker, IEP PMID:10198196
- Fzd2: marker, IEP PMID:9142123
- Il6 (interleukin 6): marker, IEP PMID:31734577
- Epas1: marker, IEP PMID:15247145; IEP PMID:18484163
- Klk1c6: implicated via orthology, IEA based on KLK1 (Hsa)
- Add1: implicated via orthology, IEA based on ADD1 (Hsa)
- Tnfrsf11b: marker via orthology, IEA based on TNFRSF11B (Hsa)
- Th: implicated via orthology, IEA based on TH (Hsa)
- Lta: implicated via orthology, IEA based on LTA (Hsa)
- Gja4: implicated via orthology, IEA based on GJA4 (Hsa)
- Adrb2: implicated via orthology, IEA based on ADRB2 (Hsa) | marker, IEP PMID:12400771
- Gpx1: marker via orthology, IEA based on GPX1 (Hsa)
- Pla2g7 (phospholipase A2 group VII): marker via orthology, IEA based on PLA2G7 (Hsa)
- Cav3: marker, IEP PMID:12566108; IEP PMID:29438664
- Mmp2: implicated, IDA PMID:11179039 | marker, IEP PMID:10773235
- Hfe: implicated via orthology, IEA based on HFE (Hsa)
- Ahsg: marker via orthology, IEA based on AHSG (Hsa)
- Mir30e: marker, IEP PMID:25950484
- Pgf: implicated via orthology, IEA based on PGF (Hsa) | implicated, IMP PMID:21329947
- F13a1: implicated via orthology, IEA based on F13A1 (Hsa)
- Cd36: implicated, IMP PMID:22128087
- Rad50: implicated, IDA PMID:15623426
- Gp6: implicated via orthology, IEA based on GP6 (Hsa)
- Myh6: marker, IEP PMID:15090263
- Mir208a: marker, IEP PMID:32458401; IEP PMID:26861724
- Ccn1: marker via orthology, IEA based on CCN1 (Hsa)
- Socs1: marker, IEP PMID:16377761
- Igf1r: marker, IEP PMID:8682060
- Erbb4: marker, IEP PMID:26892146
- Fto: implicated via orthology, IEA based on FTO (Hsa)
- Pdgfd: marker, IEP PMID:21767547
- Tbx3: marker, IEP PMID:19341743
- Klk1c8: implicated via orthology, IEA based on KLK1 (Hsa)
- Phactr1: marker, IEP PMID:26098115 | implicated via orthology, IEA based on PHACTR1 (Hsa) | marker via orthology, IEA based on PHACTR1 (Hsa)
- Tnfrsf1b (TNF receptor superfamily member 1B): marker, IEP PMID:21362018
- Ptgs2: implicated via orthology, IEA based on PTGS2 (Hsa)
- Reg1a: marker, IEP PMID:15778284
- Slc27a6: marker, IEP PMID:17034771
- Slc27a1: marker, IEP PMID:17034771
- Mx1: marker via orthology, IEA based on MX1 (Hsa)
- Cyp2j4: implicated via orthology, IEA based on CYP2J2 (Hsa)
- Birc5: marker, IEP PMID:15081314
- Fgf1: implicated via orthology, IEA based on FGF1 (Hsa)
- Meox2: marker, IEP PMID:24155330
- Prkd1: marker, IEP PMID:26064267
- Col6a2 (collagen type VI alpha 2 chain): marker via orthology, IEA based on COL6A2 (Hsa)
- Vcan: marker, IEP PMID:16311904
- Rps6kb1: marker, IEP PMID:16540832
- Dab2: marker, IEP PMID:21762377 | implicated, IMP PMID:20666606
- Rbp4: marker via orthology, IEA based on RBP4 (Hsa)
- Spp1: implicated via orthology, IEA based on SPP1 (Hsa)
- Hamp (hepcidin antimicrobial peptide): marker, IEP PMID:19615879
- Dyrk1a: marker, IEP PMID:26067684
- Cxcl12: marker, IEP PMID:11820456 | implicated, IMP PMID:19187644
- Edn1: marker, IEP PMID:10573185 | marker via orthology, IEA based on EDN1 (Hsa)
- Mif-ps1: marker via orthology, IEA based on MIF (Hsa)
- Tek: marker, IEP PMID:16714360
- Vwf: marker, IEP PMID:19435557
- Mdk (midkine): marker, IEP PMID:9568069
- Adamts1: marker, IEP PMID:15625312
- Tnfrsf14: marker, IEP PMID:18353719
- Mtor: implicated, IDA PMID:23773982; IDA PMID:20352476
- Gsk3b: implicated, IMP PMID:16565311
- Tnfsf4: implicated via orthology, IEA based on TNFSF4 (Hsa)
- Cd40lg: marker via orthology, IEA based on CD40LG (Hsa)
- Mef2c: implicated, IMP PMID:23948075
- Oprd1: implicated, IDA PMID:12798419; IMP PMID:15076225
- Kdr: implicated via orthology, IEA based on KDR (Hsa) | implicated, IDA PMID:25936512
- Egln1: marker, IEP PMID:16765982
- Ak1: marker, IEP PMID:22229508
- Adipoq: marker, IEP PMID:21326342
- Epo: implicated via orthology, IEA based on EPO (Hsa)
- Trem1: implicated, IMP PMID:25840803 | marker via orthology, IEA based on TREM1 (Hsa)
- Ece1: marker via orthology, IEA based on ECE1 (Hsa)
- Becn1: marker, IEP PMID:20079142
- Il6r: marker, IEP PMID:12123772
- Lrp6: implicated via orthology, IEA based on LRP6 (Hsa)
- Bdkrb2: marker, IEP PMID:12489796
- Sod2: marker via orthology, IEA based on SOD2 (Hsa) | implicated, IDA PMID:14575298 | marker, IEP PMID:9250167
- Hmgb1: implicated, IDA PMID:23188125
- Map1lc3a: marker, IEP PMID:20079142
- Ccr2 (C-C motif chemokine receptor 2): implicated via orthology, IEA based on CCR2 (Hsa)
- Selp: marker, IEP PMID:21567088 | marker via orthology, IEA based on SELP (Hsa)
- Thbs1: marker, IEP PMID:16179730
- Klk1c2: implicated via orthology, IEA based on KLK1 (Hsa)
- Itga2: implicated via orthology, IEA based on ITGA2 (Hsa)
- Pon1: implicated via orthology, IEA based on PON1 (Hsa)
- Tnnt2: marker via orthology, IEA based on TNNT2 (Hsa)
- Pde5a: implicated, IMP PMID:17339532
- Aimp1: marker, IEP PMID:14732363
- Il4r (interleukin 4 receptor): marker, IEP PMID:10807530
- Col1a1: marker, IEP PMID:25636075
- Lamp2: marker, IEP PMID:24427319
- Vegfb: implicated via orthology, IEA based on VEGFB (Hsa)
- Ppargc1a: marker via orthology, IEA based on PPARGC1A (Hsa) | marker, IEP PMID:22503866
- Mmp1b (matrix metallopeptidase 1b (interstitial collagenase)): implicated via orthology, IEA based on MMP1 (Hsa)
- Edn2: marker, IEP PMID:10573185
- Lrp8: implicated via orthology, IEA based on LRP8 (Hsa)
- Csnk2a1: marker, IEP PMID:15090263
- Ctla4: implicated via orthology, IEA based on CTLA4 (Hsa)
- Mir30a: implicated, IDA PMID:29849775
- Clu: implicated via orthology, IEA based on CLU (Hsa)
- Cybb: marker, IEP PMID:11243862
- Hsd11b2 (hydroxysteroid 11-beta dehydrogenase 2): marker, IEP PMID:17587755
- Mif: marker via orthology, IEA based on MIF (Hsa) | marker, IEP PMID:12704210
- Ptgis: implicated via orthology, IEA based on PTGIS (Hsa)
- Mifl4: marker via orthology, IEA based on MIF (Hsa)
- Pappa: implicated via orthology, IEA based on PAPPA (Hsa)
- Dvl1: marker, IEP PMID:15256074
- Lcat: implicated, IDA PMID:16640830
- Casr: marker, IEP PMID:22527939
- Ccl12: implicated via orthology, IEA based on CCL2 (Hsa)
- Itih4: implicated via orthology, IEA based on ITIH4 (Hsa)
- Pcsk2: implicated via orthology, IEA based on PCSK2 (Hsa)
- Col4a1: implicated via orthology, IEA based on COL4A1 (Hsa)
- Srsf1: implicated, IDA PMID:26067684
- Inhba: marker, IEP PMID:14993131
- Ptn: marker, IEP PMID:17925408
- Angpt2: marker, IEP PMID:16714360
- Mir196a2: implicated via orthology, IEA based on MIR196A2 (Hsa)
- Uts2r: marker, IEP PMID:15549273
- Mir223: marker, IEP PMID:29608885
- Gp1ba: implicated via orthology, IEA based on GP1BA (Hsa)
- Ang2: implicated via orthology, IEA based on ANG (Hsa)
- Cs: implicated, IDA PMID:1877670
- Klk1: implicated via orthology, IEA based on KLK1 (Hsa)
- Fga (fibrinogen alpha chain): marker, IEP PMID:31734577
- Mmp3: implicated via orthology, IEA based on MMP3 (Hsa)
- Pecam1: implicated via orthology, IEA based on PECAM1 (Hsa)
- Tbx5: implicated, IMP PMID:23948075
- Plau: marker, IEP PMID:20952728 | implicated via orthology, IEA based on PLAU (Hsa)
- Esr1: implicated via orthology, IEA based on ESR1 (Hsa)
- Klk1c12: implicated via orthology, IEA based on KLK1 (Hsa)
- Gh1: implicated via orthology, IEA based on GH1 (Hsa)
- Casp1: marker, IEP PMID:33389498
- Akt1: marker via orthology, IEA based on AKT1 (Hsa) | implicated, IDA PMID:20352476
- Klk1c10: implicated via orthology, IEA based on KLK1 (Hsa)
- Hgf: marker via orthology, IEA based on HGF (Hsa)
- Serpine1: implicated via orthology, IEA based on SERPINE1 (Hsa) | implicated, IMP PMID:16053971
- Map3k5 (mitogen-activated protein kinase kinase kinase 5): implicated, IMP PMID:22635076
- Igf1: implicated via orthology, IEA based on IGF1 (Hsa) | marker, IEP PMID:19295919
- Lrpap1: implicated via orthology, IEA based on LRPAP1 (Hsa)
- Slpi: marker, IEP PMID:23361363
- Cyba: marker, IEP PMID:11243862; IEP PMID:18762777
- Fis1: marker, IEP PMID:24427319
- Tgfb2: marker, IEP PMID:14575314
- Atg7: marker, IEP PMID:24427319
- Sfrp2: marker, IEP PMID:19109969
- Olr1: implicated via orthology, IEA based on OLR1 (Hsa)
- Klk1b3: implicated via orthology, IEA based on KLK1 (Hsa)
- C7: marker, IEP PMID:15724448
- Dab2ip: implicated via orthology, IEA based on DAB2IP (Hsa)
- Tgfb1 (transforming growth factor, beta 1): marker, IEP PMID:27121011 | implicated via orthology, IEA based on TGFB1 (Hsa)
- Tnf: marker, IEP PMID:21362018; IEP PMID:11399901
- Opa1: marker, IEP PMID:20886221
- Apex1: implicated via orthology, IEA based on APEX1 (Hsa)
- Hp: implicated via orthology, IEA based on HP (Hsa)
- Gclc: implicated via orthology, IEA based on GCLC (Hsa)
- Cd59b: marker, IEP PMID:7515561
- Gpt: marker, IEP PMID:32026788
- Mthfr: implicated via orthology, IEA based on MTHFR (Hsa)
- Ttn: marker, IEP PMID:12221049
- Nfe2l2: implicated, IDA PMID:23290949
- LOC120102174: marker via orthology, IEA based on MIF (Hsa)
- Plcb1: marker, IEP PMID:9521338
- Mifl2: marker via orthology, IEA based on MIF (Hsa)
- Jak2: implicated, IMP PMID:22749532
- Gsr: marker, IEP PMID:25119867
- mt-Nd2: implicated via orthology, IEA based on MT-ND2 (Hsa)
- Ager: implicated via orthology, IEA based on AGER (Hsa) | marker, IEP PMID:19910580
- Tnfrsf1a: implicated, IMP PMID:20651834; IDA PMID:15117889 | marker, IEP PMID:21362018
- Fgb: implicated via orthology, IEA based on FGB (Hsa)
- Postn: marker, IEP PMID:24212842
- Hspd1 (heat shock protein family D (Hsp60) member 1): marker, IEP PMID:17202668
- Klk1c9 (kallikrein 1-related peptidase C9): implicated via orthology, IEA based on KLK1 (Hsa)
- Nfkbia: marker, IEP PMID:19616538
- Ccn2: marker, IEP PMID:18167060; IEP PMID:29849775
- Ccl5: marker, IEP PMID:18954648
- Col6a3: implicated via orthology, IEA based on COL6A3 (Hsa)
- Anxa5: implicated via orthology, IEA based on ANXA5 (Hsa) | marker, IEP PMID:16501019
- Nos2: marker, IEP PMID:26192027; IEP PMID:11399901; IEP PMID:15221344
- Tnc: marker, IEP PMID:11454990
- Dag1: implicated, IDA PMID:12034665
- Itgb1: implicated, IMP PMID:28367125
- Rora: marker via orthology, IEA based on RORA (Hsa)
- Mapk8: marker, IEP PMID:28622474
- Ppara: implicated via orthology, IEA based on PPARA (Hsa)
- Mef2a: implicated via orthology, IEA based on MEF2A (Hsa)
- Txnrd1: marker, IEP PMID:18515646
- Mir143: marker, IEP PMID:29728596
- Ren: marker via orthology, IEA based on REN (Hsa)
- Isl1: implicated via orthology, IEA based on ISL1 (Hsa)
- Mmp1: implicated via orthology, IEA based on MMP1 (Hsa) | implicated, IDA PMID:11179039 | marker, IEP PMID:8531210
- Il17a: marker, IEP PMID:23096364
- Cfl1: implicated, IDA PMID:24292258
- Nlk: marker, IEP PMID:26861724
- Klk1c4: implicated via orthology, IEA based on KLK1 (Hsa)
- Mapk1: implicated, IDA PMID:15653762
- Lgals2: implicated via orthology, IEA based on LGALS2 (Hsa)
- Agtr1b: implicated via orthology, IEA based on AGTR1 (Hsa)
- Erbb2: marker, IEP PMID:26892146
- Mmp14 (matrix metallopeptidase 14): marker, IEP PMID:10773235 | implicated via orthology, IEA based on MMP14 (Hsa)
- Lipg: implicated via orthology, IEA based on LIPG (Hsa)
- Mifl3 (macrophage migration inhibitory factor like 3): marker via orthology, IEA based on MIF (Hsa)
- Ranbp1: marker, IEP PMID:25341891
- Ang: implicated via orthology, IEA based on ANG (Hsa)

Further genes annotated to more specific terms (33):
- Arhgap17 (Rho GTPase activating protein 17)
- Bax (BCL2 associated X, apoptosis regulator)
- Cacng4 (calcium voltage-gated channel auxiliary subunit gamma 4)
- Casp7 (caspase 7)
- Dram1 (DNA-damage regulated autophagy modulator 1)
- Dsc2 (desmocollin 2)
- Gata5 (GATA binding protein 5)
- Gpx3 (glutathione peroxidase 3)
- Ifng (interferon gamma)
- Ifngr2 (interferon gamma receptor 2)
- Ikbkg (inhibitor of nuclear factor kappa B kinase regulatory subunit gamma)
- Il1rl1 (interleukin 1 receptor-like 1)
- Il33 (interleukin 33)
- Il4 (interleukin 4)
- Itgam (integrin subunit alpha M)
- Mir126a (microRNA 126a)
- Mir146a (microRNA 146a)
- Mir155 (microRNA 155)
- Mir17 (microRNA 17)
- Mir21 (microRNA 21)
- mt-Co2 (cytochrome c oxidase II, mitochondrial)
- Ndufb5 (NADH:ubiquinone oxidoreductase subunit B5)
- Pf4 (platelet factor 4)
- Plcg1 (phospholipase C, gamma 1)
- Ppbp (pro-platelet basic protein)
- Pten (phosphatase and tensin homolog)
- Rhoa (ras homolog family member A)
- Rit2 (Ras-like without CAAX 2)
- Sdhb (succinate dehydrogenase complex iron sulfur subunit B)
- Serping1 (serpin family G member 1)
- Sqstm1 (sequestosome 1)
- Tbx1 (T-box transcription factor 1)
- Zeb1 (zinc finger E-box binding homeobox 1)

Identifier: DOID:5844
Synonyms: Cardiovascular Stroke; cardiovascular strokes; heart attack; Heart Attacks; LRP8-RELATED CONDITION; Myocardial Infarct
Parent terms: is a coronary artery disease; is a Myocardial Ischemia
Child terms with annotated genes: anterolateral myocardial infarction (1); acute myocardial infarction (48)
